Disease: autosomal recessive congenital ichthyosis 8
Species: Caenorhabditis elegans
Database: Alliance of Genome Resources disease annotations
Description: An autosomal recessive congenital ichthyosis characterized by diffuse lamellar ichthyosis, slight facial erythema, hyperkeratosis, orthokeratosis, hypergranulosis, and acanthosis that has material basis in homozygous mutation in the LIPN gene on chromosome 10q23.
Identifier: DOID:0060717
Synonyms: ARCI8; lamellar ichthyosis 4; late-onset lamellar ichthyosis; LI4; LIPN-RELATED CONDITION
Parent terms: is a autosomal recessive congenital ichthyosis
Evidence codes: IEA electronic annotation

Associated genes (1):
- lipl-3 (Lipase lipl-3): implicated via orthology, IEA based on LIPN (Hsa)
